Set: Fatty acid transporters
Species: Homo sapiens
Database: Harmonizome dataset WikiPathways Pathways 2024
Link: https://www.wikipathways.org/pathways/WP5061.html
Set type: pathway
Association: protein-pathway associations from curated pathways
Measurement: association by literature curation

Genes (18):
ACSBG1 ACSBG2 ACSL1 ACSL3 ACSL4 ACSL5 ACSL6 CD36 DBI FABP1 FABP2 FABP3 FABP4 FABP5 FABP6 FABP7 FABP9 SLC27A4
